centrosome separation
Mus musculus, Gene Ontology annotations

The process in which duplicated centrosome components move away from each other. The centriole pair within each centrosome becomes part of a separate microtubule organizing center that nucleates a radial array of microtubules called an aster. The two asters move to opposite sides of the nucleus to form the two poles of the mitotic spindle.

Identifier: GO:0051299
Parent terms: is a cell cycle process; part of centrosome cycle
Child terms with annotated genes: mitotic centrosome separation (5)
Aspect: biological process
Evidence codes: IBA biological aspect of ancestor; IEA electronic annotation; ISO sequence orthology; ISS sequence or structural similarity

Genes annotated directly (6):
- Cntrob (centrobin, centrosomal BRCA2 interacting protein): involved in, ISS; IBA; IEA; ISO
- Kif15 (kinesin family member 15): involved in, ISS
- Nek2 (NIMA (never in mitosis gene a)-related expressed kinase 2): involved in, IEA; ISO
- Plk1 (polo like kinase 1): acts upstream of or within, ISO
- Stk3 (serine/threonine kinase 3): acts upstream of or within, ISO
- Trim69 (tripartite motif-containing 69): acts upstream of or within, ISO

Further genes annotated to more specific terms (5):
Nup62 Nde1 Kif11 Ndel1 Aurka
